Transcription factor: PIAS1 (protein inhibitor of activated STAT 1)
Species: Homo sapiens
Database: TFLink, small-scale evidence

Targets (6):
- CYP17A1 (cytochrome P450 family 17 subfamily A member 1): inferred by curator [TRRUST]; PMID 21467194, 29087512
- FABP2 (fatty acid binding protein 2): inferred by curator [TRRUST]; PMID 22539995, 29087512
- MUC1 (mucin 1, cell surface associated): inferred by curator [TRRUST]; PMID 17717071, 29087512
- PRMT1 (protein arginine methyltransferase 1): inferred by curator [TRRUST]; PMID 19136629, 29087512
- SI (sucrase-isomaltase): chromatin immunoprecipitation assay, inferred by curator [GTRD, TRRUST]; PMID 22539995, 29087512, 27924024
- STAT1 (signal transducer and activator of transcription 1): chromatin immunoprecipitation assay, inferred by curator [GTRD, TRRUST]; PMID 19136629, 17940994, 29087512, 27924024
